GO term: long-chain-alcohol oxidase activity
Species: Candida parapsilosis CDC317
Database: Gene Ontology annotations
Description: Catalysis of the reaction: 2 long-chain alcohol + O2 = 2 long-chain aldehyde + 2 H2O.
Identifier: GO:0046577
Synonyms: fatty alcohol oxidase activity; long-chain fatty alcohol oxidase activity
Parent terms: is a oxidoreductase activity, acting on the CH-OH group of donors, oxygen as acceptor
Aspect: molecular function
Evidence codes: IEA electronic annotation

Genes annotated directly (2):
- CPAR2_204420 (uncharacterized protein): enables, IEA
- CPAR2_204430 (GMC family oxidoreductase): enables, IEA
